chr21
Homo sapiens, Enrichr library Chromosome Location hg19

Set type: genes lying in a chromosome band
Resource: http://hgdownload.cse.ucsc.edu/downloads.html

Genes (364):
KRTAP26-1, LINC01547, CFAP410, DIP2A-IT1, HSF2BP, U2AF1, KRTAP10-6, PRDM15, LINC00189, GRIK1, KRTAP27-1, DSCR4, MIR99AHG, MIR8069-1, IFNGR2, LOC101928796, DNMT3L, LOC101928398, ANKRD20A11P, MIR3118-1, DYRK1A, KRTAP19-2, LINC00310, KRTAP19-3, TRAPPC10,
MIR6501, TTC3, KRTAP12-4, MIRLET7C, KRTAP10-8, LINC01423, S100B, LINC03147, LOC102724594, ABCG1, TIAM1, MIR6070, LTN1, ABCC13, SLC5A3, NCAM2, LINC00515, KRTAP21-2, BTG3, CHAF1B, KRTAP7-1, MIR4760, PPP1R2P2, DSCAM-AS1, LINC00161,
BAGE4, JAM2, APP, DOP1B, LOC105372795, LINC01426, KRTAP22-2, CLIC6, KRTAP20-2, LINC00111, DSCR9, EVA1C, LINC00323, PFKL, LINC00114, LOC388813, LOC400867, PCNT, SOD1, KRTAP10-7, BRWD1-AS1, PAXBP1, LINC00334, LINC00308, IL10RB,
LOC101930094, LINC00320, TPTE, CYP4F29P, ADAMTS5, KRTAP13-1, SIK1, SNORA91, PLAC4, ZBTB21, ICOSLG, SETD4, ETS2, RUNX1, NRIP1, KRTAP11-1, OLIG2, EPCIP-AS1, CBS, SH3BGR, SLC19A1, CBR3-AS1, LINC01679, GART, SAMSN1,
URB1, RUNX1-IT1, DIP2A, KRTAP10-11, MIR6815, LOC100129027, KRTAP12-1, HUNK, LINC00313, LINC00945, UBASH3A, LINC01674, RIPK4, POTED, MIR155HG, YBEY, ZNF295-AS1, SMIM11B, C2CD2, CRYZL1, KRTAP10-10, LINC01692, KRTAP20-3, DSCR10, ATP5PF,
RRP1, MIR548XHG, KRTAP10-3, KRTAP20-1, LOC102724652, BAGE2, ITGB2-AS1, KRTAP8-1, MIR4327, COL18A1-AS1, DONSON, LINC01424, RIPPLY3, MIR4759, TEKT4P2, D21S2088E, SAMSN1-AS1, RWDD2B, B3GALT5, KCNJ15, TCP10L, BACH1-IT2, PRMT2, IL10RB-DT, B3GALT5-AS1,
TRPM2, SPATC1L, MCM3AP-AS1, LINC00314, RCAN1, LINC01548, ADAMTS1, TRPM2-AS, VPS26C, KRTAP10-9, LINC01425, C21orf140, DSCAM, KRTAP19-7, SUMO3, MIR3648-1, LOC102724354, SON, LINC01700, DSCR8, KRTAP10-1, SYNJ1, MIR6814, KRTAP21-3, CLDN8,
KRTAP23-1, LOC101928269, MIR802, KRTAP10-4, HMGN1, MIR6130, C21orf58, C21orf91, LOC102724428, LINC00316, BAGE5, GET1-SH3BGR, LINC00649, TMPRSS3, PIGP, LOC102724560, MIR3648-2, MRPL39, AIRE, LOC102724502, SNORA80A, CYYR1-AS1, SSR4P1, CLDN14, URB1-DT,
MX2, KRTAP15-1, PAXBP1-AS1, KCNE1, MX1, LOC101928126, KRTAP21-1, MIS18A, MRAP, BAGE, BACE2, C21orf91-OT1, FAM3B, KRTAP19-8, LOC150051, MIR3197, KRTAP19-6, AATBC, GABPA, MIR3156-3, CCT8, TMPRSS2, GRIK1-AS1, ITSN1, KRTAP19-5,
LINC00479, RSPH1, KRTAP13-4, LOC106780825, NDUFV3, CYYR1, LCA5L, MRPS6, LOC100133286, TFF1, KRTAP10-5, RRP1B, LINC01695, LIPI, MIR3687-2, LOC105372833, LINC00112, TTC3-AS1, LINC00113, MAP3K7CL, KRTAP13-3, COL6A1, LOC100506403, LOC102723475, IGSF5,
PCP4, DSCAM-IT1, TFF2, MIR155, WDR4, LINC01549, CLDN17, GATD3, KRTAP19-1, SNORD74B, LINC01684, MIR5692B, PDE9A, CSTB, PCBP3, ERG, FRGCA, CBR1, ASMER1, LOC642852, KRTAP6-1, CBR3, KRTAP20-4, ITGB2, MCM3AP,
OLIG1, LINC00160, KRTAP10-12, IFNAR2, HLCS, RBM11, FTCD, KRTAP24-1, UMODL1, LINC00159, LINC00322, COL18A1-AS2, BACH1, LINC00319, GET1, KRTAP13-2, KRTAP6-2, BRWD1, TSPEAR-AS1, TMPRSS15, LINC01697, KCNE2, ANKRD30BP2, MIR6508, UBE2G2,
LINC00317, MIR125B2, MIR99A, CHODL, TSPEAR-AS2, MIR8069, KRTAP12-3, ADARB1, SIM2, PTTG1IP, LINC00163, TMEM50B, LINC00158, KRTAP10-2, LINC01668, KRTAP19-4, PWP2, GRIK1-AS2, EPCIP, LRRC3, POFUT2, PKNOX1, SCAF4, HSPA13, MORC3,
CXADR, LINC00307, DNAJC28, COL18A1, ERVH48-1, KRTAP25-1, SNORD159, LINC01671, TSPEAR, MIR3687-1, KRTAP22-1, LOC101928107, LRRC3-DT, LSS, IFNAR1, USP16, USP25, ATP5PO, AGPAT3, CRYAA, SMIM11, LINC01436, SLC37A1, COL6A2, LINC01689,
KRTAP6-3, KCNJ6, PDXK, PICSAR, CFAP298, SLX9, PSMG1, KRTAP12-2, TFF3, LINC01687, HEMK2, MIR548X, BAGE3, UMODL1-AS1
